Organism: Homo sapiens
Source: DisGeNET, all sources
Class: Finding

Score 0.1 to 0.3 (6):
- DNMT1 (DNA methyltransferase 1)
- FOXC2 (forkhead box C2)
- FLT4 (fms related receptor tyrosine kinase 4)
- VEGFC (vascular endothelial growth factor C)
- SOX18 (SRY-box transcription factor 18)
- GJC2 (gap junction protein gamma 2)

Disease: Predominantly lower limb lymphedema
UMLS: C1835228
